microRNA set: DNA catabolic process
Species: Homo sapiens
Database: miEAA, miRPathDB GO Biological process mature

microRNAs (9):
hsa-miR-374c-3p hsa-miR-365a-3p hsa-miR-181b-5p hsa-miR-30a-5p hsa-miR-155-5p hsa-miR-223-3p hsa-miR-181a-5p hsa-miR-376c-3p hsa-miR-34a-5p
